Relations of Homo sapiens EFCAB5 in MSigDB transcription factor motif sets, through Pathway Commons

EFCAB5 has its expression controlled by EBF2.